Neuronal acetylcholine receptor alpha-3/beta-4 (CHRNA3/B4)
Therapeutic Target Database, successful target

Gene: CHRNA3-CHRNB4
Synonyms: Neuronal acetylcholine receptor
Class: Neurotransmitter receptor
Function: A type of nicotinic acetylcholine receptor, consisting of 3 and 4 subunits.

Drugs by highest clinical status
Approved: Levopropoxyphene Napsylate Anhydrous (modulator)
Phase 2: TC-5214 (antagonist)
Phase 1: 18-MC (antagonist)
